rRNA (uridine-C5-)-methyltransferase activity
Macaca mulatta, Gene Ontology annotations

Catalysis of the reaction: S-adenosyl-L-methionine + rRNA = S-adenosyl-L-homocysteine + rRNA containing C5-methyluridine.

Identifier: GO:0070041
Parent terms: is a C-methyltransferase activity; is a rRNA (uridine) methyltransferase activity
Aspect: molecular function
Evidence codes: IEA electronic annotation

Genes annotated directly (1):
- TRMT2B (tRNA methyltransferase 2 homolog B): enables, IEA
